N-glycan trimming in the ER and Calnexin/Calreticulin cycle
Homo sapiens, Harmonizome dataset Reactome Pathways 2024

Link: https://reactome.org/PathwayBrowser/#/R-HSA-532668
Set type: pathway
Association: protein-pathway associations from curated pathways
Measurement: association by literature curation

Genes (35):
EDEM2, RPS27A, MOGS, UGGT2, RAD23B, PRKCSH, TRIM13, UBC, RNF103, UBB, UBA52, PDIA3, RNF139, OS9, DERL2, DERL1, MAN1B1, EDEM3, VCP, CANX, PSMC1, AMFR, UBXN1, MARCHF6, RNF5,
EDEM1, SYVN1, UGGT1, SEL1L, RNF185, MLEC, CALR, NGLY1, GANAB, ENGASE
